Organism: Homo sapiens
Source: DisGeNET, all sources
Class: Disease or Syndrome

Score below 0.1, mostly text-mined (7):
VEGFA, MYP2, PLXNA2, PGF, PRDM5, ADA2, CIAO3

Disease: Myopic choroidal neovascularization
UMLS: C3665926
